Organism: Mus musculus
Source: miEAA, miRPathDB GO Biological process mature

microRNAs (8):
mmu-miR-151-3p mmu-miR-151-5p mmu-miR-1936 mmu-miR-206-3p mmu-miR-378b mmu-miR-463-3p mmu-miR-5110 mmu-miR-697

microRNA set: glucose metabolic process
